abnormal DNA replication-dependent nucleosome assembly
Schizosaccharomyces pombe, PomBase single-locus phenotype annotations

A cellular process phenotype observed in the vegetative growth phase of the life cycle in which the formation of nucleosomes on newly replicated DNA is abnormal.

Identifier: FYPO:0007160
Synonyms: abnormal DNA replication-coupled nucleosome assembly; abnormal DNA replication-dependent nucleosome assembly during vegetative growth
Parent terms: is a abnormal chromatin organization during vegetative growth

Genes whose perturbation gives this phenotype (4):
- mcl1 (DNA polymerase alpha accessory factor Mcl1): mcl1-3 (fusion_or_chimera, Not assayed or wild type, Chromatin immunoprecipitation experiment) PMID:38285941; mcl1-4 (fusion_or_chimera, Not assayed or wild type, Chromatin immunoprecipitation experiment) PMID:38285941
- hht2 (histone H3 h3.2): hht2-H113D (amino_acid_mutation, Knockdown, gel electrophoresis) PMID:31584934
- pcf1 (histone H3-H4 chaperone, CAF assembly factor (CAF-1) complex subunit A Pcf1): pcf1-PIPmut (amino_acid_mutation, Not assayed or wild type, Other) PMID:38376141; pcf1-deltaWHD (partial_amino_acid_deletion, Not assayed or wild type, Other) PMID:38376141; pcf1delta (deletion, gel electrophoresis) PMID:31584934; 2 more
- mcm2 (MCM DNA helicase complex subunit Mcm2): mcm2-1 (amino_acid_mutation, Not assayed or wild type, Chromatin immunoprecipitation experiment) PMID:38285941
